Organism: Mus musculus
Source: MSigDB 2026.2.Mm, Mammalian Phenotype Ontology

Members (15):
- Per2 (period circadian clock 2)
- Uaca (uveal autoantigen with coiled-coil domains and ankyrin repeats)
- Eda (ectodysplasin-A)
- Nhlh2 (nescient helix loop helix 2)
- Mab21l1 (mab-21-like 1)
- Kiss1r (KISS1 receptor)
- Lepr (leptin receptor)
- Gnrhr (gonadotropin releasing hormone receptor)
- Sgta (small glutamine-rich tetratricopeptide repeat (TPR)-containing, alpha)
- Gata5 (GATA binding protein 5)
- Traf6 (TNF receptor-associated factor 6)
- Ptch1 (patched 1)
- Apc (APC, WNT signaling pathway regulator)
- Tbrg1 (transforming growth factor beta regulated gene 1)
- Hoxd13 (homeobox D13)

Gene list: MP_ABNORMAL_PREPUTIAL_GLAND_MORPHOLOGY
any structural anomaly of the paired, lobulated, modified sebaceous glands located in the inguinal region adjacent to the penis and vagina, with pheromonal functions in male rodents; in males, the preputial gland empties into the preputial cavity and in females, the preputial (aka clitoral) gland duct empties into the clitoral fossa
Exact source: MP:0013329
